Organism: Homo sapiens
Source: Alliance of Genome Resources disease annotations
Evidence codes: IAGP association of genotype and phenotype; IDA direct assay; IEA electronic annotation; IEP expression pattern

Associated genes (19):
- MUC4 (mucin 4, cell surface associated): marker, IEP PMID:17177679
- CCL11 (C-C motif chemokine ligand 11): marker via orthology, IEA based on Ccl11 (Rno)
- ICAM1 (intercellular adhesion molecule 1): marker, IEP PMID:8766745
- IL1RN (interleukin 1 receptor antagonist): implicated, IDA PMID:10549671
- CCL7 (C-C motif chemokine ligand 7): marker, IEP PMID:11090473
- TLR9 (toll like receptor 9): marker, IEP PMID:16023216
- IL13 (interleukin 13): marker, IEP PMID:9191598 | implicated, IAGP PMID:22023794
- TLR4 (toll like receptor 4): marker, IEP PMID:16023216
- IRF1 (interferon regulatory factor 1): marker via orthology, IEA based on Irf1 (Rno)
- CCL13 (C-C motif chemokine ligand 13): marker via orthology, IEA based on Ccl11 (Rno)
- MUC2 (mucin 2, oligomeric mucus/gel-forming): marker, IEP PMID:17177679
- PLA2G2A (phospholipase A2 group IIA): marker, IEP PMID:21042565
- IFNG (interferon gamma): implicated via orthology, IEA based on Ifng (Rno)
- IL10 (interleukin 10): marker, IEP PMID:15144463; IEP PMID:22092652
- IL4R (interleukin 4 receptor): implicated, IAGP PMID:20002627
- TNC (tenascin C): implicated, IAGP PMID:18305139
- CCL5 (C-C motif chemokine ligand 5): marker via orthology, IEA based on Ccl5 (Rno)
- MUC1 (mucin 1, cell surface associated): marker, IEP PMID:17177679
- LCK (LCK proto-oncogene, Src family tyrosine kinase): implicated via orthology, IEA based on Lck (Rno)

Disease: allergic conjunctivitis
A chronic conjunctivitis that is an inflammation of the conjunctiva involing red, itchy, and watery eyes a resulting from an exposure to an allergen or an irritant.
Identifier: DOID:11204
Synonyms: Allergic Conjunctivitides; Atopic Conjunctivitides; Atopic Conjunctivitis
Parent terms: is a chronic conjunctivitis; is a Immediate Hypersensitivity
